Organism: Homo sapiens
Source: ChEA3 tissue library, circulatory
Content: genes co-expressed with the factor in samples of this tissue

Co-expressed genes (300):
AC007347.1, RPL17P51, RPL34P3, CALCB, RP11-415I12.1, RPL7P29, RP11-496H15.2, RPL3P13, RPS20P2, RP11-351E7.2, CTD-3214H19.12, AL928654.7, CTD-2301A4.1, RPL36AP55, RP11-25I15.1, RPL34P31, DTHD1, DBIP1, RP1-232L24.1, AC016691.2, RP11-20O24.1, RPL23AP27, RP11-347C18.1, RPS27P14, RP11-147K6.2,
ZEB2P1, IGHVII-44-3, RP11-438P9.1, RP11-120J4.1, RPL17P22, RP11-332E4.1, PIWIL1, RP11-1079K10.1, RP11-57G22.1, AC019129.1, RP11-360O19.5, RPL10P14, AC093716.1, RP1-102E24.9, RP11-254A17.1, RP11-445N18.3, RPL41P2, RPL23AP46, FAR2P3, RP11-435F13.2, RPL21P126, ELOBP2, RP11-191L9.5, RP11-345J4.6, NBPF17P,
RP11-166B14.1, RPS27P23, HNF1A, RPL21P129, ACER1, RP11-213N20.1, RP11-1042B17.2, RP11-165H4.2, COX7A2P2, C2orf80, GZMK, NIFKP3, RPL32P28, RP11-402P6.3, RP11-402P6.4, RPL21P13, RP11-216P16.6, RPL34P1, ATP1B4, RP11-325E5.4, RPS27P25, CTB-2L9.1, RPL39P, RPS3P1, RPS20P24,
RP11-195C7.2, RPS5P2, TMPRSS7, RP11-389O22.5, RPS12P24, AC072052.7, AC145141.1, AC010677.5, RP11-360D2.2, RPL37AP8, RPL36AP21, RPS3AP42, CTD-2186M15.1, PA2G4P4, RP11-463H24.1, RPS17P8, CTD-3193K9.1, PSMA6P2, RP3-423B22.5, RP3-393E18.1, RP11-291H24.1, AC004824.1, AC004824.2, RPS20P21, AC017079.4,
PDCD5P2, EIF4A1P13, RP11-764I5.1, RP11-344H11.5, ELOBP1, AC002075.4, RPL36AP53, RPL37P25, WFDC8, RP11-447H19.4, AC013429.5, RP11-79E3.1, RPS27P15, CTB-47B8.1, TPSB2, CTC-340A15.1, RP11-486A14.1, AC013404.1, ODCP, RP11-53I6.1, RP13-130D24.1, RP11-227H15.7, RP11-543P15.1, RPL35P8, AL645728.1,
SAP18P2, CCDC62, AC090602.2, FTLP6, AC012671.2, RP3-507I15.1, AC005786.3, NPM1P27, RP11-346C16.4, RP11-390K5.1, RPL17P2, AC079767.3, AC097713.5, RPL23AP91, RP11-157L10.1, C3AR1, RP11-175B9.3, MYL6P1, RP3-476K8.4, RP1-95L4.3, AC079354.6, LYPD3, SPATA31A7, RPL23AP44, RPL34P23,
RP11-34P1.4, AP001052.1, GJB2, SEM1P1, AC079922.2, RP5-1052M9.1, ZAP70, AC079741.2, RP11-644F5.15, PTMAP8, FAUP2, RP11-10G12.1, RP1-181J22.1, SUN3, AC010733.5, RPL37P23, RP11-543B16.1, RP11-405L18.4, CTC-550B14.1, RP11-690D19.1, P2RY8, ASNSP4, AC111155.1, RP5-1106E3.1, RPL31P50,
RP11-563H6.1, CD5, TNFRSF4, RP11-118F2.2, ASIC4, RP11-501C14.9, RP11-466F5.6, AL049758.2, RP11-67P15.1, P2RY10, RP11-302F12.1, RP11-331G2.6, RP1-6P5.2, AL121657.4, RP11-318G8.1, RPS18P13, SH2D2A, AC093826.1, RPS27P22, NCF1C, CARM1LP, STAT4, RPL37P4, CTD-2218G20.1, RP11-112N23.1,
RP11-6C10.1, AC005262.4, RP11-69L16.5, RP11-734C14.2, RP11-57G10.1, AC131263.1, RP11-1042B17.1, AC073610.5, RP11-19G24.2, RPL21P131, FUT6, PIK3R6, RP11-289K10.1, RPL29P28, RP3-455J7.3, AC068538.2, RP11-434J24.2, RPL27AP, RPSAP12, RP11-452K12.6, RPL23AP89, RP11-124G5.1, RP11-366M4.1, RPS15AP11, AC098614.1,
RPS29P6, RP4-654H19.2, FLJ42102, CRTAM, FGF22, RP4-612B18.1, RP4-633I8.3, TTLL9, FANCD2OS, RPL21P43, RP11-339A11.1, ARHGAP9, COXFA4P2, PSTPIP1, CTB-1048E9.7, RPL34P33, RPL23AP8, RP11-57C19.2, SLIRP-OT1, RPL7P60, RPL23AP41, RP11-316J7.4, AC073325.2, RP11-851M3.1, ICOS,
RPL36AP10, RP5-837I24.5, AP006285.1, AP006285.2, TP53AIP1, RP11-10G12.2, AC009413.2, CTD-2014B16.2, CYCSP35, RPS7P9, AC015977.5, RPL26P34, RP5-1056L3.3, PIWIL3, AC000081.2, RP11-377K22.2, BATF, RPL10AP5, RPL21P42, RPL17P37, CD247, RP11-366L18.1, RP11-343B5.1, ADAM1B, EEF1DP6,
RP11-126M14.1, RP11-553E24.1, RP11-439A17.5, RPL23AP69, RP11-510M2.7, AC093106.4, NPM1P33, GALNTL5, RP11-416H1.1, ASZ1, RPL23AP83, RUNX3, RP11-364M6.1, RPS7P6, RPL36AP45, RPL17P20, RP1-15D7.1, RPL21P103, CTD-2583A14.1, CALM1P1, RPL36P18, RP11-397E7.2, UPK1B, MOG, RPL21P23

Transcription factor: LIN28B (lin-28 RNA binding posttranscriptional regulator B)
